# inner kinetochore

Organism: Danio rerio
Source: Gene Ontology annotations
Aspect: cellular component
Evidence codes: IBA biological aspect of ancestor

The region of a kinetochore closest to centromeric DNA which contains many CENP proteins organized in various subcomplexes including CENP-C, CENP-LN, CENP-HIKM, CENP-OPQUR and CENP-TWSX, but excluding the CENP-A containing heterochromatin.

Genes annotated directly (1):
- cenpi (centromere protein I): part of, IBA

Identifier: GO:0000939
Synonyms: condensed chromosome inner kinetochore; condensed nuclear chromosome inner kinetochore; inner kinetochore of condensed chromosome; inner kinetochore of condensed nuclear chromosome
Parent terms: is a protein-containing complex; part of kinetochore
